MT3 (Homo sapiens): relations recorded in MSigDB transcription factor motif sets

MT3 has its expression controlled by JUN; MYOD1; NFE2; TCF3; ZBTB14.